Organism: Rattus norvegicus
Source: Gene Ontology annotations
Aspect: biological process
Evidence codes: IEA electronic annotation; ISO sequence orthology; ISS sequence or structural similarity

Genes annotated directly (2):
- A2m (alpha-2-macroglobulin): involved in, ISO
- Serping1 (serpin family G member 1): involved in, ISS; IEA; ISO

GO term: negative regulation of complement activation, lectin pathway
Any process that stops, prevents, or reduces the rate of complement activation by the lectin pathway.
Identifier: GO:0001869
Synonyms: down regulation of complement activation, lectin pathway; down-regulation of complement activation, lectin pathway; downregulation of complement activation, lectin pathway; negative regulation of complement cascade, lectin pathway
Parent terms: is a regulation of complement activation, lectin pathway; is a negative regulation of innate immune response; is a negative regulation of complement activation
Regulates: negatively regulates complement activation, lectin pathway
